ICD10:Q743
Homo sapiens, DISEASES (Jensen lab), knowledge channel; confidence from 1 to 5

Genes annotated directly: confidence 5, MedlinePlus (6):
FBN2, MYBPC1, MYH3, TNNI2, TNNT3, TPM2
